Organism: Rattus norvegicus
Source: miRDB v6.0
Method: targets predicted by MirTarget, scored from 50 to 100; a score above 80 is most likely real

Predicted targets, score 80 to 90 (24):
Calhm5, Rwdd4, Jrkl, Jmjd1c, Tspan4, Katnbl1, Txlnb, Adgrg2, Rnase4, Nxpe4, Lgalsl, C8h11orf87, Prl7b1, Tmem138, Mcm3, Nrn1, Zfp354a, Bach2, Nmrk1, Col9a1, Rin2, Slitrk1, Ap1s2, Mbnl2

Predicted targets, score 90 to 100 (12):
- Crispld1 (cysteine-rich secretory protein LCCL domain containing 1)
- Fzd8 (frizzled class receptor 8)
- Nhlh2 (nescient helix loop helix 2)
- Np4 (defensin NP-4 precursor)
- Prr16 (proline rich 16)
- Ratnp-3b (defensin rat NP-3 precursor)
- Rbm47 (RNA binding motif protein 47)
- Rgs8 (regulator of G-protein signaling 8)
- Rhoal1 (ras homolog family member A like 1)
- Stmn1 (stathmin 1)
- Syngr4 (synaptogyrin 4)
- Wee1 (WEE1 G2 checkpoint kinase)

microRNA: rno-miR-376b-5p
